Tyrosine metabolism
Caenorhabditis elegans, WormEnrichr library KEGG 2019

Set type: genes taking part in a curated pathway

Genes (24):
- gst-42 (putative maleylacetoacetate isomerase)
- hpd-1 (4-hydroxyphenylpyruvate dioxygenase)
- D2063.1 (alcohol dehydrogenase)
- adh-5 (Alcohol dehydrogenase class-3)
- gad-3 (putative aldehyde oxidase gad-3)
- got-1.2 (Aspartate aminotransferase, cytoplasmic)
- tyr-4 (ShKT domain-containing protein)
- got-2.2 (Aspartate aminotransferase)
- tbh-1 (Tyramine beta-hydroxylase)
- basl-1 (Aromatic-L-amino-acid decarboxylase)
- hgo-1 (Homogentisate 1,2-dioxygenase)
- tatn-1 (Tyrosine aminotransferase)
- fah-1 (Fumarylacetoacetase)
- tdc-1 (Tyrosine decarboxylase)
- C31H2.4 (Putative protein C31H2.4)
- mif-1 (L-dopachrome isomerase)
- got-2.1 (Aspartate aminotransferase)
- gst-43 (maleylacetoacetate isomerase)
- hdl-1 (putative aromatic-L-amino-acid decarboxylase)
- sodh-2 (Alcohol dehydrogenase 2)
- cat-2 (Biopterin-dependent aromatic amino acid hydroxylase family profile domain-containing protein;Tyrosine 3-monooxygenase)
- fahd-1 (Oxaloacetate tautomerase fahd-1, mitochondrial)
- adh-1 (Alcohol dehydrogenase 1)
- Y53G8B.1 (maleylacetoacetate isomerase)
